# CUGUAUU

Organism: Homo sapiens
Source: miEAA, miRBase Seed family mature

microRNAs (1):
- hsa-miR-4742-3p
